Panic Disorder
Homo sapiens, Enrichr library DisGeNET

Set type: genes associated with a disease
Resource: https://www.disgenet.org

Genes (92):
- SLC6A2 (solute carrier family 6 member 2)
- ELK3 (ETS transcription factor ELK3)
- PTK7 (protein tyrosine kinase 7 (inactive))
- NTRK3 (neurotrophic receptor tyrosine kinase 3)
- AKR1C3 (aldo-keto reductase family 1 member C3)
- ELN (elastin)
- MIR339 (microRNA 339)
- ADRA2A (adrenoceptor alpha 2A)
- RGS7 (regulator of G protein signaling 7)
- SNRNP70 (small nuclear ribonucleoprotein U1 subunit 70)
- MIR491 (microRNA 491)
- DYNLL2 (dynein light chain LC8-type 2)
- NPS (neuropeptide S)
- HLA-B (major histocompatibility complex, class I, B)
- GRP (gastrin releasing peptide)
- GRPR (gastrin releasing peptide receptor)
- HTR3A (5-hydroxytryptamine receptor 3A)
- ECT (centralopathic epilepsy)
- DAOA-AS1 (DAOA antisense RNA 1)
- ADORA2A (adenosine A2a receptor)
- LSAMP (limbic system associated membrane protein)
- PKP1 (plakophilin 1)
- NPSR1 (neuropeptide S receptor 1)
- CREM (cAMP responsive element modulator)
- CCKBR (cholecystokinin B receptor)
- HTR2A (5-hydroxytryptamine receptor 2A)
- EPHB1 (EPH receptor B1)
- MIR148A (microRNA 148a)
- CRH (corticotropin releasing hormone)
- CCK (cholecystokinin)
- RGS2 (regulator of G protein signaling 2)
- PRDM11 (PR/SET domain 11)
- ASIC1 (acid sensing ion channel subunit 1)
- MANEA (mannosidase endo-alpha)
- LDHB (lactate dehydrogenase B)
- TMEM132D (transmembrane protein 132D)
- PSAP (prosaposin)
- AKR1C1 (aldo-keto reductase family 1 member C1)
- GABRA5 (gamma-aminobutyric acid type A receptor subunit alpha5)
- DEAF1 (DEAF1 transcription factor)
- GAD2 (glutamate decarboxylase 2)
- IL10 (interleukin 10)
- NPY (neuropeptide Y)
- GPM6A (glycoprotein M6A)
- BDNF (brain derived neurotrophic factor)
- SRD5A1 (steroid 5 alpha-reductase 1)
- SDK2 (sidekick cell adhesion molecule 2)
- ACE (angiotensin I converting enzyme)
- ALAD (aminolevulinate dehydratase)
- MBL2 (mannose binding lectin 2)
- CRHR1 (corticotropin releasing hormone receptor 1)
- PEPD (peptidase D)
- SLC6A4 (solute carrier family 6 member 4)
- MIR488 (microRNA 488)
- HLA-DRB1 (major histocompatibility complex, class II, DR beta 1)
- AVPR1B (arginine vasopressin receptor 1B)
- ANO2 (anoctamin 2)
- GLRB (glycine receptor beta)
- MECP2 (methyl-CpG binding protein 2)
- GABRA6 (gamma-aminobutyric acid type A receptor subunit alpha6)
- CCKAR (cholecystokinin A receptor)
- LINC02210-CRHR1 (LINC02210-CRHR1 readthrough)
- APOE (apolipoprotein E)
- ARSI (arylsulfatase family member I)
- HTR1A (5-hydroxytryptamine receptor 1A)
- NPY5R (neuropeptide Y receptor Y5)
- SGCZ (sarcoglycan zeta)
- COMT (catechol-O-methyltransferase)
- TSPO (translocator protein)
- GAL (galanin and GMAP prepropeptide)
- HP (haptoglobin)
- DRD4 (dopamine receptor D4)
- MIR22 (microRNA 22)
- PDE4B (phosphodiesterase 4B)
- PGR (progesterone receptor)
- DAOA (D-amino acid oxidase activator)
- NPPA (natriuretic peptide A)
- CRHR2 (corticotropin releasing hormone receptor 2)
- SGCE (sarcoglycan epsilon)
- GABRB3 (gamma-aminobutyric acid type A receptor subunit beta3)
- ASIC2 (acid sensing ion channel subunit 2)
- LDHA (lactate dehydrogenase A)
- SOSTDC1 (sclerostin domain containing 1)
- TPH1 (tryptophan hydroxylase 1)
- CALCOCO1 (calcium binding and coiled-coil domain 1)
- IKBKE (inhibitor of nuclear factor kappa B kinase subunit epsilon)
- GLO1 (glyoxalase I)
- INS (insulin)
- GAD1 (glutamate decarboxylase 1)
- TACR1 (tachykinin receptor 1)
- MAOA (monoamine oxidase A)
- TPH2 (tryptophan hydroxylase 2)
